# adherens junction organization

Organism: Danio rerio
Source: ZFIN single-gene phenotypes, by affected structure or process
Aspect: biological process

A process that is carried out at the cellular level which results in the assembly, arrangement of constituent parts, or disassembly of an adherens junction. An adherens junction is a cell-cell junction composed of the epithelial cadherin-catenin complex at which the cytoplasmic face of the plasma membrane is attached to actin filaments.

Genes whose perturbation gives this phenotype (1):
- msna (moesin a): (process quality) y1Tg + MO1-msna ZDB-PUB-100826-21

Further genes annotated to more specific terms (4):
prnpb ptprb rab11ba rab11a

Identifier: GO:0034332
Synonyms: adherens junction organisation
Parent terms: is a cell-cell junction organization
Child terms with annotated genes: adherens junction assembly (3); adherens junction maintenance (1)
